Organism: Rattus norvegicus
Source: Gene Ontology annotations
Aspect: molecular function
Evidence codes: IEA electronic annotation; ISO sequence orthology; ISS sequence or structural similarity

Genes annotated directly (5):
- Ak7: enables, ISO
- Ak4: enables, ISS; IEA; ISO
- Ak9: enables, ISO
- Cmpk1: enables, IEA
- Ak8: enables, ISS; IEA; ISO

GO term: dCMP kinase activity
Catalysis of the reaction: ATP + dCMP = ADP + dCDP.
Identifier: GO:0036431
Synonyms: ATP:dCMP phosphotransferase activity
Parent terms: is a deoxynucleoside phosphate kinase activity, ATP as phosphate donor
